PABPC1P7
Homo sapiens, miEAA, NPInter mature

microRNAs (2):
- hsa-miR-223-3p
- hsa-miR-103a-2-5p
